Organism: Homo sapiens
Source: miEAA, NPInter mature

microRNAs (23):
- hsa-miR-144-3p
- hsa-miR-147b-3p
- hsa-miR-151a-3p
- hsa-miR-151b
- hsa-miR-186-3p
- hsa-miR-200b-5p
- hsa-miR-200c-3p
- hsa-miR-296-3p
- hsa-miR-3064-3p
- hsa-miR-3129-5p
- hsa-miR-3184-3p
- hsa-miR-328-3p
- hsa-miR-34a-3p
- hsa-miR-34c-5p
- hsa-miR-376c-3p
- hsa-miR-423-5p
- hsa-miR-429
- hsa-miR-449a
- hsa-miR-449b-3p
- hsa-miR-485-3p
- hsa-miR-488-3p
- hsa-miR-582-3p
- hsa-miR-6504-3p

microRNA set: NONHSAG053897
